cell migration in diencephalon
Danio rerio, ZFIN single-gene phenotypes, by affected structure or process

The orderly movement of a cell that will reside in the diencephalon.

Identifier: GO:0061381
Parent terms: is a forebrain cell migration; part of diencephalon development
Aspect: biological process

Genes whose perturbation gives this phenotype (2):
- axin1 (axin 1): (delayed) axin1<tm213/tm213> ZDB-PUB-070813-9
- tbx2b (T-box transcription factor 2b): (disrupted) zf104Tg + MO4-tbx2b ZDB-PUB-080414-4; (disrupted) tbx2b<c144/c144>; zf104Tg ZDB-PUB-080414-4
